Organism: Drosophila melanogaster
Source: Alliance of Genome Resources curated wild-type expression

Genes expressed here (14):
- svp (seven up): (embryonic stage 14, in situ reporter) PMID:18296030; (embryonic stage 16, in situ reporter) PMID:18296030; 2 more
- H15 (H15): (embryonic stage 15, in situ reporter) PMID:18296030; (dorsal closure stage, in situ reporter) PMID:18296030; 5 more
- repo (reversed polarity): (embryonic stage, immunohistochemistry) PMID:7768175
- Nagk (N-acetylglucosamine kinase): (dorsal closure stage, RNA in situ) PMID:18296030; (embryonic stage 15, RNA in situ) PMID:18296030; 5 more
- hkb (huckebein): (embryonic stage 14, in situ reporter) PMID:18296030; (embryonic stage 17, in situ reporter) PMID:8734499; 6 more
- mirr (mirror): (embryonic stage 13, in situ reporter) PMID:18296030; (embryonic stage 15, in situ reporter) PMID:18296030; 2 more
- fz3 (frizzled 3): (embryonic stage 14, in situ reporter) PMID:18296030; (embryonic stage 16, in situ reporter) PMID:18296030; 2 more
- salm (spalt major): (embryonic stage 16, in situ reporter) PMID:18296030; (embryonic stage 14, in situ reporter) PMID:18296030; 4 more
- loco (locomotion defects): (embryonic stage 17, in situ reporter) PMID:8033206; (embryonic stage 14, in situ reporter) PMID:8033206; 3 more
- Ntan1 (N-terminal amidohydrolase 1): (embryonic stage 16, in situ reporter) PMID:18296030; (embryonic stage 15, in situ reporter) PMID:18296030; 1 more
- moody (moody): (embryonic stage 14, RNA in situ) PMID:18296030; (embryonic stage 15, RNA in situ) PMID:18296030; 2 more
- zfh1 (Zn finger homeodomain 1): (embryonic stage 13, immunohistochemistry) PMID:18296030; (embryonic stage 14, immunohistochemistry) PMID:18296030; 2 more
- pnt (pointed): (embryonic stage, in situ reporter) PMID:8033206
- ftz (fushi tarazu): (early extended germ band stage, in situ reporter) PMID:18296030; (embryonic stage 16, in situ reporter) PMID:18296030; 11 more

Structure: larval B-subperineurial glial cell
Large subperineural glial cell that sits over the posterior commissure just medial to the longitudinal connectives (Klambt and Goodman, 1991; Ito et al., 1995). It sends processes in three directions: medially to the midline, anteriorly and posteriorly (Ito et al., 1995). Unlike the A-subperineural glial cell, the B-subperineural glial cell is only found in abdominal neuromeres, and lies at approximately the center of the segment along the antero-posterior axis (Ito et al., 1995). It develops from neuroblast NB1-1 of the abdomen (Beckervordersandforth et al., 2008).
Identifier: FBbt:00001276
Synonyms: B glial cell of abdomen; B-SPG; B-subperineurial glial cell of abdomen
Parent terms: is a embryonic/larval CNS subperineurial glial cell; is a ventral ectoderm derivative; part of larval abdominal neuromere
